Organism: Mus musculus
Source: miEAA, miRPathDB GO Molecular function mature

microRNAs (8):
mmu-miR-186-5p, mmu-miR-7085-3p, mmu-miR-713, mmu-miR-369-5p, mmu-miR-100-3p, mmu-miR-654-5p, mmu-miR-532-5p, mmu-miR-3080-3p

microRNA set: heterocyclic compound binding
